ZNF676 (zinc finger protein 676)
Homo sapiens, ChEA3 tissue library, hematopoietic

Content: genes co-expressed with the factor in samples of this tissue

Co-expressed genes (300):
VN1R85P RP11-442P12.2 RP11-804H8.5 CAP2P1 RP11-365H23.1 LL0XNC01-116E7.5 WNT8B AC006195.2 DZIP3 ZNF300P1 RP11-53M11.5 RP11-144C15.2 LRRC46 PSAT1P4 AC007000.10 GATM AC007677.2 L3HYPDH RP11-571F15.3 RP11-183E9.2 PCBP2P3 TCTN3 PCDHGB2 B4GALT6 JMJD4
ODF2 NIP7P3 RPL5P14 CTD-2230M5.1 PEX5L PIGN SUCLG2 AC074338.4 OR52D1 SSC4D OR51B8P AGGF1P2 TNRC6A KCNIP4 GNRHR RP11-195F19.29 RP3-522P13.2 RPL21P44 PPIEL AGGF1P1 TAS2R18P MTNAP1 RP11-793H13.12 RETREG2 FKBP1B
SC5D PUM1 SIRAL1 AC004985.12 TSGA10 EFCAB14 SH3GL1P1 NUAK2 PLA2G4A RP11-176H8.1 H2BW1 ANKRD20A9P PPP1R9A GOLGA6L3P DNAJC12 RPSAP39 AIG1 RP11-383F6.1 PLAG1 GOLGA6L4 GOLGA7B BMP8A AVP GOLGA8T SLC39A11
RP11-697N18.2 NIPSNAP3B CCDC73 TTLL11 AC012493.1 ZNF335 ANO6 UPRT DEPDC4 KBTBD4 DYTN RPSAP59 ZNF684 HR ZNF548 SMG8 CTD-2192J16.20 ZNF418 RPL5P15 STAM2 TRIM5 ALKBH3 RPL31P9 RP11-330L19.1 RAP1BP3
TRPC2 GUCY1B2 TLE4 AOX3P PDCL3P4 OR51B6 ZNF770 TRIM60P18 NUP35 EGFEM1P NF1P10 BHLHE41 RPL9P31 TM7SF2 CLMN MIPEPP3 PRKACB GPD2 ARAP3 RPF2P1 HEATR5A ERICH3 PTPN20 BMP5 WDR35
AC005779.2 RP11-45P15.2 LRP12 LL0XNC01-221F2.2 GOLGA6L5P ALPK1 DDI2 CCT6P2 ZSCAN29 CC2D1A CCDC121 RP5-905H7.10 TTL LRRC1 FAHD2B VPS54 COMMD2 ACTR6 RP11-540B6.3 UBTFL8 OPA1 ADH1A PCDHGB3 PREPL UBE2H
TMEM209 DDX20 TNPO3 NUP37 COQ10A RPL17P22 RMND1 RP11-362F19.2 AC015977.5 AL161905.1 ALG1L2 ZNF727 AC104308.2 RP11-403P14.1 ZNF729 AUH AC009977.1 KY SDCCAG8 BTG3 AP000436.4 IPO11 ARIH2OS POLR3E PABPC1L2B
CYGB AGAP5 RNF103-CHMP3 EGR1 AHSA2P IMMP1L AGAP12P ALG13 CTD-2566J3.2 TARBP1 AL049829.1 CLIP3 DPY19L2P5 TMEM35A HTATSF1 PDCL CTD-2510F5.6 SAMD13 FBXO42 RP11-325K19.6 CYB561 KIF5A RP11-30P6.1 MYO19 RNF5P1
FAM185BP RP11-629F19.1 ZSCAN30 RNF212 EIF4A2P1 SMIM35 RRAGB ZCRB1 STX17 PSMC1P8 RGS3 SLC23A1 ARHGEF9 RP11-347H15.2 RP11-6K23.1 PPP4R2 PPP1R3G ZNG1F RRM2P3 CYP2W1 SLC39A6 IGLVIV-59 MED13 RPS2P24 RP11-1018J11.1
RP11-377K22.2 TMED11P FAM117B IGLON5 MEIS1 LRRC55 RP11-192C21.1 GOLGA3 ZNF502 HSPE1P3 NUP210L KLF8 ARHGEF11 GLRXP3 AFG1L XKR4 FGGY PTPRVP MYOM2 RPL17P25 BNIP3P30 RP11-848G14.2 OSBPL2 AC018512.1 MOSPD1
RSF1 C20orf96 KCTD10 FASTKD1 ZNF595 TMEM74 ANKRD20A5P GOLGA6L10 RAP1GDS1 LAMTOR3 RAD51D STK33P1 FAM9C HSPE1P6 KDM5D TTC17 IMMP2L RP11-43D4.2 CDH7 MRPL57 USP9Y LEP RPSAP44 TUT7 RP11-109N23.5
GOLGA8Q BORCS6 SLC5A12 NPM1P22 LRRC34 SULT1C4 C11orf16 CTD-3233P19.8 PGS1 SYN3 BCLAF3 ANGPT1 RP11-58A17.3 CNOT4 FGD3 RP11-526D8.7 ZNF775 ZNF849P ZNF667 SEPTIN7P3 ADSS2 BRAFP1 ANKRD13B RP11-1305N21.3 VPS13A
